GO term: bioactive lipid receptor activity
Species: Canis lupus familiaris
Database: Gene Ontology annotations
Description: Combining with a bioactive lipid and transmitting the signal across the membrane by activating an associated G-protein; promotes the exchange of GDP for GTP on the alpha subunit of a heterotrimeric G-protein complex. A bioactive lipid is a lipid for which changes in lipid levels result in functional consequences in a variety of cellular processes.
Identifier: GO:0045125
Parent terms: is a G protein-coupled receptor activity
Child terms with annotated genes: sphingosine-1-phosphate receptor activity (9); lysophosphatidic acid receptor activity (6)
Aspect: molecular function
Evidence codes: IBA biological aspect of ancestor; IEA electronic annotation

Genes annotated directly (3):
- FFAR1 (free fatty acid receptor 1): enables, IBA; IEA
- GPR174 (G protein-coupled receptor 174): enables, IEA
- GPR31 (G protein-coupled receptor 31): enables, IBA; IEA

Further genes annotated to more specific terms (15):
GPR3 GPR6 LOC119865171 LPAR1 LPAR2 LPAR3 LPAR4 LPAR6 S1PR1 S1PR2 S1PR3 S1PR4 S1PR5 SPHK1 SPHK2
